GO term: vestibulocochlear nerve maturation
Species: Rattus norvegicus
Database: Gene Ontology annotations
Description: A developmental process, independent of morphogenetic (shape) change, that is required for the vestibulocochlear nerve to attain its fully functional state. This sensory nerve innervates the membranous labyrinth of the inner ear. The vestibular branch innervates the vestibular apparatus that senses head position changes relative to gravity. The auditory branch innervates the cochlear duct, which is connected to the three bony ossicles which transduce sound waves into fluid movement in the cochlea.
Identifier: GO:0021647
Parent terms: is a cranial nerve maturation; part of vestibulocochlear nerve development
Aspect: biological process
Evidence codes: ISO sequence orthology

Genes annotated directly (1):
- Npr2 (natriuretic peptide receptor 2): involved in, ISO
